Organism: Mus musculus
Source: Alliance of Genome Resources disease annotations
Evidence codes: IEA electronic annotation; TAS traceable author statement

Associated genes (1):
- Rpe65 (retinal pigment epithelium 65): implicated, TAS (Rpe65<rd12>) PMID:15823427; TAS (Rpe65<tm1Tmr>) PMID:11528395; TAS (Rpe65<tm1Tmr>) PMID:14517541; 4 more | implicated via orthology, IEA based on RPE65 (Hsa)

Disease: Leber congenital amaurosis 2
A Leber congenital amaurosis that is characterized by night blindness, some transient improvement in vision, and eventual progressive visual loss and has material basis in mutation in the RPE65 gene on chromosome 1.
Identifier: DOID:0110016
Synonyms: amaurosis congenita of Leber II; EARLY-ONSET RETINAL DYSTROPHY; LCA2; Leber congenital amaurosis type 2; Leber congenital amaurosis type II
Parent terms: is a autosomal recessive disease; is a Leber congenital amaurosis
